Organism: Rattus norvegicus
Source: Gene Ontology annotations
Aspect: biological process
Evidence codes: IEA electronic annotation; ISO sequence orthology

Genes annotated directly (5):
- Hbp1 (HMG-box transcription factor 1): involved in, ISO
- Itgav (integrin subunit alpha V): involved in, IEA; ISO
- Itgb3 (integrin subunit beta 3): involved in, IEA; ISO
- Nr1h2 (nuclear receptor subfamily 1, group H, member 2): involved in, IEA; ISO
- Nr1h3 (nuclear receptor subfamily 1, group H, member 3): involved in, ISO

Further genes annotated to more specific terms (59):
Rpl36l6, Cry1, Mir19b2, Thbs1, Rpl36l7, Mir9-2, Nrg1, Mir206, Mir144, Srebf2, Mir128-1, Mir9-3, Mir17, Tspo, Akt2, Mir30c1, Ptpn11, Tp53, Adipoq, Mir19b1, Apoc1, Shh, Mir185, Irs2, Mir301b,
Apoc3, Acsl4, Rpl36l5, Mir30c2, Mir106a, Mir93, Mir27a, Egf, Abca2, Mapk3, Mir145, Mir128-2, Atp5pf, Rpl36l3, Apoe, Kcnk9, Mir33, Pla2g10, Mir130b, Hrh2, Apoc2, Mir27b, Mir148a, Fis1, Nfkbia,
Akt1, Igfbp3, Rpl36, Irak1, Apoa2, Cry2, Agtr2, Pcsk9, Mir9-1

GO term: negative regulation of lipid transport
Any process that stops, prevents, or reduces the frequency, rate or extent of the directed movement of lipids into, out of or within a cell, or between cells, by means of some agent such as a transporter or pore.
Identifier: GO:0032369
Synonyms: down regulation of lipid transport; down-regulation of lipid transport; downregulation of lipid transport
Parent terms: is a regulation of lipid transport; is a negative regulation of transport; is a negative regulation of lipid localization
Regulates: negatively regulates lipid transport
Child terms with annotated genes: negative regulation of sterol transport (35); negative regulation of intracellular lipid transport (6); negative regulation of acylglycerol transport (2); negative regulation of lipid transport across blood-brain barrier (1); negative regulation of fatty acid transport (9); negative regulation of steroid hormone secretion (7); negative regulation of testosterone secretion (1); negative regulation of phospholipid transport (6)
